Organism: Homo sapiens
Source: Enrichr library Rare Diseases AutoRIF Gene Lists
Set type: genes associated with a disease
Resource: https://amp.pharm.mssm.edu/geneshot/

Genes (117):
- KDR (kinase insert domain receptor)
- CD4 (CD4 molecule)
- LPA (lipoprotein(a))
- HLA-A (major histocompatibility complex, class I, A)
- BCL2L1 (BCL2 like 1)
- CCND1 (cyclin D1)
- NODAL (nodal growth differentiation factor)
- OAT (ornithine aminotransferase)
- MKI67 (marker of proliferation Ki-67)
- MMP9 (matrix metallopeptidase 9)
- ILK (integrin linked kinase)
- PTEN (phosphatase and tensin homolog)
- BAX (BCL2 associated X, apoptosis regulator)
- SMARCB1 (SWI/SNF related BAF chromatin remodeling complex subunit B1)
- BIRC5 (baculoviral IAP repeat containing 5)
- BAD (BCL2 associated agonist of cell death)
- PTK2 (protein tyrosine kinase 2)
- IGF1R (insulin like growth factor 1 receptor)
- RB1 (RB transcriptional corepressor 1)
- H2AX (H2A.X variant histone)
- CALU (calumenin)
- FAS (Fas cell surface death receptor)
- RHOC (ras homolog family member C)
- BRD4 (bromodomain containing 4)
- ALK (ALK receptor tyrosine kinase)
- VEGFA (vascular endothelial growth factor A)
- RET (ret proto-oncogene)
- EGFR (epidermal growth factor receptor)
- L1CAM (L1 cell adhesion molecule)
- TNF (tumor necrosis factor)
- TERT (telomerase reverse transcriptase)
- CEACAM5 (CEA cell adhesion molecule 5)
- CCK (cholecystokinin)
- PAX8 (paired box 8)
- CCNB1 (cyclin B1)
- NKX2-1 (NK2 homeobox 1)
- MSC (musculin)
- CDK4 (cyclin dependent kinase 4)
- TGFB1 (transforming growth factor beta 1)
- CD44 (CD44 molecule (IN blood group))
- CD99 (CD99 molecule (Xg blood group))
- SRC (SRC proto-oncogene, non-receptor tyrosine kinase)
- CD24 (CD24 molecule)
- APC (APC regulator of Wnt signaling pathway)
- KIT (KIT proto-oncogene, receptor tyrosine kinase)
- MMP2 (matrix metallopeptidase 2)
- ATM (ATM serine/threonine kinase)
- BID (BH3 interacting domain death agonist)
- PTGS2 (prostaglandin-endoperoxide synthase 2)
- NFE2L2 (NFE2 like bZIP transcription factor 2)
- BRAF (B-Raf proto-oncogene, serine/threonine kinase)
- AKT1 (AKT serine/threonine kinase 1)
- KRT20 (keratin 20)
- EGF (epidermal growth factor)
- CDX2 (caudal type homeobox 2)
- HEBP1 (heme binding protein 1)
- RAC1 (Rac family small GTPase 1)
- PGP (phosphoglycolate phosphatase)
- EZH2 (enhancer of zeste 2 polycomb repressive complex 2 subunit)
- TTF1 (transcription termination factor 1)
- PTH (parathyroid hormone)
- SMARCA4 (SWI/SNF related BAF chromatin remodeling complex subunit ATPase 4)
- CD34 (CD34 molecule)
- MLH1 (mutL homolog 1)
- CDKN2A (cyclin dependent kinase inhibitor 2A)
- SP1 (Sp1 transcription factor)
- CDKN1A (cyclin dependent kinase inhibitor 1A)
- POLE (DNA polymerase epsilon, catalytic subunit)
- FOXM1 (forkhead box M1)
- CD80 (CD80 molecule)
- TCF3 (transcription factor 3)
- BCR (BCR activator of RhoGEF and GTPase)
- XIAP (X-linked inhibitor of apoptosis)
- KRAS (KRas proto-oncogene, GTPase)
- ERBB2 (erb-b2 receptor tyrosine kinase 2)
- ERBB3 (erb-b2 receptor tyrosine kinase 3)
- TUBB3 (tubulin beta 3 class III)
- BRCA1 (BRCA1 DNA repair associated)
- CD274 (CD274 molecule)
- MYC (MYC proto-oncogene, bHLH transcription factor)
- RAD51 (RAD51 recombinase)
- GPI (glucose-6-phosphate isomerase)
- PIK3CA (phosphatidylinositol-4,5-bisphosphate 3-kinase catalytic subunit alpha)
- CXCR4 (C-X-C motif chemokine receptor 4)
- REN (renin)
- TLE5 (TLE family member 5, transcriptional modulator)
- SOX2 (SRY-box transcription factor 2)
- MTOR (mechanistic target of rapamycin kinase)
- AFP (alpha fetoprotein)
- POU5F1 (POU class 5 homeobox 1)
- MUC16 (mucin 16, cell surface associated)
- CXCL12 (C-X-C motif chemokine ligand 12)
- RHOA (ras homolog family member A)
- TOP2A (DNA topoisomerase II alpha)
- DICER1 (dicer 1, ribonuclease III)
- ZEB1 (zinc finger E-box binding homeobox 1)
- TP53 (tumor protein p53)
- EPCAM (epithelial cell adhesion molecule)
- ERCC1 (ERCC excision repair 1, endonuclease non-catalytic subunit)
- MSH2 (mutS homolog 2)
- HGF (hepatocyte growth factor)
- NANOG (Nanog homeobox)
- CTNNB1 (catenin beta 1)
- RHO (rhodopsin)
- CASP8 (caspase 8)
- STAT3 (signal transducer and activator of transcription 3)
- HIF1A (hypoxia inducible factor 1 subunit alpha)
- SMARCA2 (SWI/SNF related BAF chromatin remodeling complex subunit ATPase 2)
- CDH1 (cadherin 1)
- ABCG2 (ATP binding cassette subfamily G member 2 (JR blood group))
- GAN (gigaxonin)
- CASP3 (caspase 3)
- ARID1A (AT-rich interaction domain 1A)
- PCNA (proliferating cell nuclear antigen)
- WT1 (WT1 transcription factor)
- SNAI1 (snail family transcriptional repressor 1)
- BRCA2 (BRCA2 DNA repair associated)

Gene list: Ovarian small cell carcinoma
